# quinidine pharmacodynamics pathway

Organism: Homo sapiens
Source: Rat Genome Database Pathway Ontology annotations
Evidence codes: EXP inferred from experiment

The pathway of quinidine-target interaction and of the biochemical or physiological responses to drug. Its primary action is blocking the fast inward sodium current. However, it can impact on other currents and channels, such as the slow inward calcium, the rapid and slow components of the delayed potassium, and the inward potassium rectifier currents, and the ATP-sensitive potassium channel. Genetic variations can cause differences in the response of the organism to the drug.

Genes annotated directly: EXP from SMPDB (60):
ABCC8, ABCC9, ADRB1, AGTR1, ALG10B, ATP1A1, ATP1A2, ATP1A3, ATP1A4, ATP1B1, ATP1B2, ATP1B3, ATP1B4, ATP2A2, CACNA1C, CACNA1G, CACNA1H, CACNA2D2, CACNB1, CALM1, CHRM2, DLG1, FXYD2, HCN4, ITPR1,
KCNA5, KCND3, KCNE1, KCNE2, KCNH2, KCNIP2, KCNJ11, KCNJ2, KCNJ3, KCNJ4, KCNJ5, KCNJ8, KCNK1, KCNQ1, MYLK, PLCB1, PLN, PRKACA, PRKAR1A, RYR2, SCN5A, SLC8A1, SNTA1, SNTB1, SNTB2,
TNNC1, TNNC2, TNNI1, TNNI2, TNNI3, TNNT1, TNNT2, TNNT3, TPM1, TPM2

Identifier: PW:0001851
Parent terms: is a quinidine drug pathway
